# congenital myopathy 13

Organism: Rattus norvegicus
Source: Rat Genome Database disease ontology annotations
Evidence codes: ISO sequence orthology

A congenital myopathy that is characterized by congenital weakness, arthrogryposis, cleft palate, ptosis, myopathic facies, short stature, kykphoscoliosis, talipes deformities and susceptibility to malignant hyperthermia provoked by anesthesia and that has material basis in homozygous mutation in the STAC3 gene on chromosome 12q13.

Genes annotated directly (1):
- Stac3 (SH3 and cysteine rich domain 3): ISO from CTD; ISO from OMIM; ISO from ClinVar PMID:16199547

Identifier: DOID:0060346
Synonyms: Bailey-Bloch congenital myopathy; Baily-Bloch congenital myopathy; CMYO13; CMYP13; congenital myopathy cleft palate and malignant hyperthermia; congenital myopathy, with cleft palate and malignant hyperthermia
Parent terms: is a autosomal recessive disease; is a congenital myopathy; is a cleft palate; is a malignant hyperthermia
